adult spinal cord ependymoma
Homo sapiens, Rat Genome Database disease ontology annotations

Identifier: DOID:7788
Parent terms: is a small intestine carcinoma; is a spinal cord ependymoma
Evidence codes: IAGP association of genotype and phenotype

Genes annotated directly (1):
- CHD6 (chromodomain helicase DNA binding protein 6): IAGP from ClinVar
